Organism: Homo sapiens
Source: ChEA3 tissue library, lymphatic
Content: genes co-expressed with the factor in samples of this tissue

Co-expressed genes (300):
DDX50P1 POU5F1B OR13I1P MS4A10 MTFMT RPS6P20 NOS1 RP11-503N18.5 ZNF527 IAPP RP11-346I3.2 SAG HMGB1P39 PPP5D1P CFAP97D1 MOG CMB9-22P13.1 PPIAL4G AL354828.1 LRTOMT RP11-12J10.3 XXBAC-BCX105G6.12 P2RX5-TAX1BP3 TSSC2 PRR27
C2CD3 ZNF793 PLA2G4D RP11-270M14.1 UQCRHL BNIP3P37 AC016712.1 CCDC158 MORN1 RPS20P22 RPL17P40 SPINK9 MPLKIP TMEM78 FRRS1L BCAS4 C17orf75 TRMT10B ZKSCAN3 DEGS2 RP11-473P24.2 ATP1B4 HYPK WDR17 SLC28A2
MPV17L RP11-365F18.3 GOLGA6L22 AC012454.4 CACNG8 RP11-809N15.3 PCDHGA8 BSND ZDHHC24 MTND2P12 PRLHR C2orf81 ZNF7 RP1-34L19.1 C15orf40 PMCHL1 CFAP107 AC073065.3 LRRC57 SLC35E3 RP11-566K19.12 PDE6A TCTN1 L2HGDH RBM22P2
RNFT2 CCDC122 PEX26 TERB1 RP11-362F19.2 RP11-208P4.1 RP13-93L13.2 SLC60A2 RHBG ZRSR2P1 METTL21A DISP2 ZNF268 ZNF556 XKR9 DIRAS2 MKRN9P VMAC ZNF674 RP11-624J6.2 PAAF1 CNNM2 STKLD1 AC005281.1 BCL11A
PCDHGA6 SLC25A21 RHD TMEM192 IARS2P1 LIN28A RPL32P1 RPL39L FAM221A KRTAP9-6 ORC6 ZNG1B ACBD7 STAG3L2 HVCN1 MPIG6B RP11-382D8.5 PCDHA9 IGHVII-30-43 SHC1P2 SPACA9 TMEM266 RP11-339B9.1 EXOG C2orf68
RP3-340H11.2 IZUMO1 ZNF790 SNX22 RP11-229P13.2 BORCS8 PCDHGA5 ETFBKMT CYP4F8 GPR12 ORC4 RAP1AP GFRAL NPAP1P3 MRPS17P1 HAP1 ZNF660 MTND4P30 PRR23C KCNA7 ZNF26 ENSAP1 HMGB1P21 LYRM7 CACNG2
ZNF568 RPL21P135 TRIM72 ARHGAP42P4 OPHN1 RP11-209M4.1 C9orf85 VPS26AP1 GUSBP3 CTC-479C5.12 AC010886.2 RP11-1084J3.1 C2orf80 SVOP NANOG TMEM68 CFAP418 TSPAN10 ZNF90 RP1-3E10.2 RP11-586D19.1 RP11-77H9.1 RP11-1264N5.1 CYP27C1 ARL17B
RAD51B TMEM80 CRX LRAT RPS12P26 RP11-2J18.1 PTGR2 RP11-147K6.2 NWD1 ZNF492 ELOCP31 CTC-539A10.7 ZBTB8A FSCN3 HNRNPA1P54 ESCO1 GDPGP1 RPLP1P11 RP11-820K3.2 PABPC1P11 ZNF321P RP11-804M7.1 CARM1LP NPM1P8 RP1-182O16.1
RP11-570G20.1 ZNF329 TTC19 RP11-344H11.5 ZNF419 AP002381.2 RP5-859M6.1 SNTN TSLIG3C ADGRF2P RPS15AP25 RP11-777B9.4 RP11-1099M24.7 ETF1P2 PTMAP2 FBXO36 RP3-476K8.4 H3-5 RP11-307A17.2 CTC-260F20.3 RP1-102G20.2 HSP90AB6P HMGB1P12 NACA4P SDHAF4
ZNF506 RIPPLY3 ZFP42 CTC-281F24.3 KCNN1 WDR93 ZNF570 RP11-44M6.3 SEPTIN7P7 MEIOC TRIM16L HLA-V RP11-310N16.1 RP5-837J1.1 FUT2 RP11-486A14.1 RP11-52I18.1 POLR2J3 HNRNPKP3 AP000568.2 RPL21P106 RPAIN RPL10P1 ATAD3C YWHAQP5
ZNF791 RP11-44D5.1 RP11-805L22.2 B3GNT6 RP11-43P5.1 FOXL2NB C8orf44 CTD-2550O8.5 RPS23P7 ATG10 RP11-543E8.2 XKR6 PLA2G2C AC109486.1 PIN4P1 SETP21 C12orf43 RPL13AP6 ZNG1A PABPC3 TCEA1P3 RP11-691N7.6 SLC24A2 MSANTD1 LDHBP1
PRR19 ZNF546 RP11-83A24.1 DDTL PPIL3 RPL21P75 RP11-512F24.1 RP11-231P20.2 CDHR4 RP3-510O8.3 ZNF726 GOLGA6L1 RAD9A RPL15 MGC2752 LRRC37A7P MED28 HSD17B13 PTCD1 AC110926.4 ZNF226 RSPH9 TMEM154 OGG1 RP4-775C13.1

Transcription factor: ZNF396 (zinc finger protein 396)
